Organism: Caenorhabditis elegans
Source: WormEnrichr library Coexpression Predicted GO Biological Process 2018
Set type: genes predicted for the term from their co-expression with genes already linked to it

Genes (200):
aat-5, abts-3, acr-12, acr-2, acy-1, acy-2, aex-3, aex-6, amt-3, atgp-1, avr-14, B0198.3, bug-1, cab-1, cal-4, camt-1, cca-1, ccb-1, cccp-1, cdk-14, cdka-1, ceh-18, cha-1, che-12, che-3,
cka-2, ckk-1, ckr-2, cle-1, clip-1, cmk-1, cpna-5, daf-37, daf-7, dep-1, dgk-1, dlk-1, dop-2, dop-3, dop-5, dyc-1, dyn-1, eat-4, egl-15, egl-19, egl-2, egl-21, egl-30, egl-8, exc-5,
exc-7, F10E7.9, F21D12.3, F26E4.3, feh-1, flp-1, flp-9, frm-3, gar-1, gar-2, gar-3, gbb-1, gbb-2, gcy-32, gcy-8, glc-3, glr-1, glr-5, gnrr-4, gpa-3, gpa-7, gpcp-1, gsa-1, hif-1, hlh-30,
ida-1, ift-139, inpp-1, ist-1, jnk-1, jph-1, kcc-2, kin-1, kin-29, klu-1, kvs-1, lad-2, lev-1, lgc-38, lgc-39, lgc-4, lgc-46, lgc-50, lgc-56, lgc-58, lin-14, lin-18, lin-2, lron-14, madd-4,
mapk-15, marc-5, mca-2, mdl-1, mec-1, mec-17, mec-18, mec-2, mec-3, mec-4, mec-7, mec-9, mef-2, mgl-2, mgl-3, mlk-1, mrp-1, nac-3, nca-2, ncx-4, ncx-5, nlg-1, nlp-14, npr-16, npr-18,
npr-28, npr-3, olrn-1, pde-1, pde-4, pdfr-1, pkc-2, plc-1, ptb-1, ptl-1, ptp-3, qui-1, rab-3, rbf-1, rga-6, rrc-1, sad-1, saeg-1, sbt-1, scd-2, sem-4, ser-2, slo-1, slo-2, snet-1,
snf-11, snt-1, snt-4, snt-7, soc-2, sol-1, svh-5, syd-1, tag-180, tax-6, tbc-16, tbc-18, tmc-1, tom-1, tpa-1, trk-1, trp-1, trp-2, twk-17, twk-43, tyra-3, ubc-17, unc-10, unc-103, unc-104,
unc-115, unc-13, unc-14, unc-16, unc-17, unc-18, unc-2, unc-25, unc-36, unc-41, unc-43, unc-49, unc-53, unc-58, unc-64, unc-7, unc-73, unc-77, unc-79, unc-80, unc-82, unc-83, unc-86, unc-9, zfh-2

Set: cyclic-nucleotide-mediated signaling (GO:0019935)
